# gamma-Aminobutyric Acid

Organism: Homo sapiens
Source: Harmonizome dataset CTD Gene-Chemical Interactions
Set type: chemical
Association: gene-chemical associations by manual literature curation
Measurement: association by literature curation

A gamma-amino acid that is butanoic acid with the amino substituent located at C-4. (Chemical Entities of Biological Interest Ontology, CHEBI_16865)

Genes (42):
- BGLAP (bone gamma-carboxyglutamate protein)
- SCT (secretin)
- GABRD (gamma-aminobutyric acid type A receptor subunit delta)
- FGF1 (fibroblast growth factor 1)
- PPARA (peroxisome proliferator activated receptor alpha)
- OPRM1 (opioid receptor mu 1)
- GABRA2 (gamma-aminobutyric acid type A receptor subunit alpha2)
- CHRNA5 (cholinergic receptor nicotinic alpha 5 subunit)
- SLC6A1 (solute carrier family 6 member 1)
- GNRH1 (gonadotropin releasing hormone 1)
- FGF13 (fibroblast growth factor 13)
- GABRA4 (gamma-aminobutyric acid type A receptor subunit alpha4)
- CRH (corticotropin releasing hormone)
- GABRB3 (gamma-aminobutyric acid type A receptor subunit beta3)
- NTS (neurotensin)
- DRD1 (dopamine receptor D1)
- CHRNB1 (cholinergic receptor nicotinic beta 1 subunit)
- ABAT (4-aminobutyrate aminotransferase)
- AOC1 (amine oxidase copper containing 1)
- GABRG2 (gamma-aminobutyric acid type A receptor subunit gamma2)
- IL6 (interleukin 6)
- GABRA5 (gamma-aminobutyric acid type A receptor subunit alpha5)
- HDC (histidine decarboxylase)
- GABRR3 (gamma-aminobutyric acid type A receptor subunit rho3)
- GAST (gastrin)
- GABRG1 (gamma-aminobutyric acid type A receptor subunit gamma1)
- GAD2 (glutamate decarboxylase 2)
- ALPL (alkaline phosphatase, biomineralization associated)
- GABRA3 (gamma-aminobutyric acid type A receptor subunit alpha3)
- SLC6A12 (solute carrier family 6 member 12)
- ESR1 (estrogen receptor 1)
- SLC6A11 (solute carrier family 6 member 11)
- GABRB1 (gamma-aminobutyric acid type A receptor subunit beta1)
- GABRA6 (gamma-aminobutyric acid type A receptor subunit alpha6)
- GABBR1 (gamma-aminobutyric acid type B receptor subunit 1)
- HCN1 (hyperpolarization activated cyclic nucleotide gated potassium channel 1)
- GABRB2 (gamma-aminobutyric acid type A receptor subunit beta2)
- GABRA1 (gamma-aminobutyric acid type A receptor subunit alpha1)
- GABBR2 (gamma-aminobutyric acid type B receptor subunit 2)
- GAD1 (glutamate decarboxylase 1)
- GFAP (glial fibrillary acidic protein)
- NCAM1 (neural cell adhesion molecule 1)

Link: http://ctdbase.org/detail.go?type=chem&acc=D005680
